Primary somatosensory area, nose, layer 5
Mus musculus, Enrichr library Allen Brain Atlas

Set type: genes expressed above or below the brain average in a brain structure
Resource: http://www.brain-map.org/

Up-regulated or higher (301):
Vill, Mob1a, Birc2, Dnajc21, Tbck, Rhbdl2, Aph1b, Usp10, Prpf8, Taf9, Chit1, Stub1, Aire, Med10, Dnase2b, Rnase6, Dnajc17, Rest, Slc37a1, Flii, Nanos2, Rom1, ZNF777, Il11ra1, Prelid3b,
Aggf1, Gata2, Crk, Chfr, Ppt1, Nfatc4, Rhbdf1, Ssr4, Mrps18b, Trappc2l, Adamts9, Chst4, Casp3, Cyb561d1, Tbcd, Rcan1, Cchcr1, Tmub2, Sytl2, Zbtb24, Commd4, Zdhhc2, Ptn, Tbrg1, Thbs4,
Spaca4, Dmc1, Rtl1, Rars2, Apcs, Tmem9, Fancg, Rad18, Vps72, Fdft1, Hsd11b1, Ugt2a2, Eloc, Tmem11, Sos2, Eif2ak3, Rnase12, Sorcs1, Lgals4, E2f7, Cuzd1, Wsb2, Arnt, Insig2, Dtnbp1,
Ascc1, Sdr42e1, C10ORF62, Alg6, Grip2, Cdrt4, KIAA0101, Tmpo, PIH1D3, Zfp830, Fbxo32, Cacna1b, Cnpy4, Med1, Lig1, Tusc2, Gca, Pigk, B2m, Atf1, Dct, Satb1, Plaur, Pygm, Rassf2,
FAM205A, Slc30a7, Elk3, Fbxo42, Mrps6, Disc1, Cux2, LOC100129361, Cd180, Pakap, Fgr, Adh5, Nfs1, Jdp2, Armc8, Eya4, Hr, Ccng1, Bbs7, Zbtb34, Lrriq1, Yju2, Zc3h14, Kcnj1, Prelp,
Znhit2, Rnf6, Pde6d, Pkdrej, Mrps28, Thap11, Vmp1, Leng9, Tslp, Mustn1, Gemin7, Ankrd26, Nudt14, Brsk1, Sars2, Samd15, Aifm3, Lypd3, Mcm7, Gpcpd1, Mindy1, Foxd2, Rbks, Lag3, Ndst2,
Lasp1, Esrp1, Kctd11, Casp7, Ecd, KIAA1715, Sorcs3, Slc10a7, Zfp410, Wdr12, Ndfip2, Zfp366, Ambra1, OR13C8, Mical1, Synpo2l, Rmnd5a, Mocs2, Arhgef25, C6ORF141, Hgf, Bmal2, Baz2a, Ppm1k, Trim45,
Kcnh5, Gsc2, Fundc2, Cant1, Pik3r5, Slc30a4, Rspo4, Pou2f2, Polr3h, Rbm19, Timm8b, Aga, Larp1, Boc, Mmadhc, Plcxd2, Wnt10a, Runx1, Rnf151, Samd4b, Efhd2, C11ORF84, Ppm1l, Kdg4, Rad54l,
Foxo3, Mixl1, Scn11a, Exosc2, Dut, Acbd6, Scnn1a, Hddc3, Slc30a5, Psen2, Ythdc1, Slpi, Elac2, Pitx3, MORC2, C10ORF90, Zbed3, Dcbld2, Cwc22, Lta, Zmynd15, Aqp5, Jaml, Zfp281, Iho1,
Hoxc6, Ccl5, Kptn, Hspb7, Nexn, Nphp4, Clic5, Cav2, Ypel3, Msh4, Ssrp1, Pdlim7, Cdc34, Gimap8, C5ORF52, Pdgfa, Sbsn, Safb, Ercc4, Hcrt, Irx6, Spats2l, C8g, Eed, Vezf1,
Dab2ip, Fras1, Sfrp4, Lpcat3, Ccdc81, C12ORF71, Naa16, Myl4, Rorb, Neurl4, Dnttip2, Zfp697, Polr2k, Hook2, Wdr33, Fbxl3, Emd, Taf6, ADSS, EIF2S3, Gmnn, Lrp3, Pick1, Fat1, ZNF383,
Ndufc2, TAS2R14, Hnrnpf, Efna5, Ager, Brd7, Aldh3a1, Zfp652, Akirin1, Ell2, Afap1l1, Mrpl58, Fgd2, Zc3h6, Tapbp, Slc4a11, Kat14, Lrrc57, Grpr, Mical3, Pglyrp3, Adam33, Col22a1, Hoxc11, Ric3,
Gcc1

Down-regulated or lower (300):
Actn2, Adam11, Adamts14, Adgrb3, Ahcy, Ahcyl2, Aicda, Aldh1a2, Alpk3, Amacr, Amigo2, Ampd3, Amy2b, Ankib1, Ano1, Ap2a1, APOBEC3B, Aqp4, Aqp7, Arl14, Arl6, Asb9, Asf1a, Aspm, Atic,
Baiap3, Bicc1, Bik, Brix1, C12ORF29, C15ORF26, C16ORF52, C17ORF89, C17ORF98, C19ORF38, C1galt1, C20ORF141, C2ORF57, C2ORF61, C5ORF46, C9ORF152, Cacna1c, Cacybp, Calhm4, Caprin2, Ccdc106, Cd320, Cd74, Cdh23, Cdhr2,
Cdk1, Cdk5r1, Cdkl4, Cdkn2c, Cela1, Cenpn, Cep63, Ces4a, Cflar, Chaf1a, Ckap2l, Cma1, Cmpk2, Cmtm8, Cox16, Crabp2, Ctdsp2, Ctrc, Ctrl, Ctss, Cyb561d2, CYP4F8, Cyp51, D2hgdh, Dek,
Dera, Dnmt3l, Dph2, Dpyd, Ears2, Efemp2, Eppin, Eya2, Fabp12, Fabp7, FAM127A, Fam178b, Fam184a, Fam89b, Fbp2, Fbxo28, Fchsd2, Fgf14, Fibp, Fkbp9, Fpgs, Fscn3, Fuz, Fzd8, G3bp1,
Gabrp, Glipr2, Glra2, Glra3, Gp1ba, Gpc4, Gpr156, Gpr22, Gpsm3, Gpx7, Guf1, Gzmk, Hemgn, Hemk1, Higd1a, Hmga1, Hoxa10, Hspb8, Hspg2, Htr2c, Htr7, Hvcn1, Hycc2, Hydin, Ift122,
Igf2bp1, Il1r2, Il31ra, Immp2l, Impg2, Ints7, Isl1, Itga3, Itgb3bp, Izumo3, Jarid2, Junb, Kcnd3, KIAA1217, Kif6, Kirrel2, Klhl34, Klrg2, Krcc1, Krt27, Las1l, Leo1, Lgals3, Lhfpl3, LOC102723899,
LOC102723903, LOC730159, Mapk6, Masp2, Mboat1, Mc3r, Mfsd2a, Mgmt, Mill2, Mki67, Mkrn2, Mmp13, Mmp7, Mob3b, Mogat1, Morn2, Mrap2, Mrpl32, Mtm1, Mtr, Mtss1, Myo1h, Naa30, NAT6, Ncoa4,
Ndst4, Nfib, Nkiras2, Nlrp3, Noxo1, Nt5c3, Nts, Nup58, Oca2, Ocstamp, Odad4, Or10w1, Or1m1, Or52h1, Orai1, Orc5, Ostc, Palb2, Pappa, Pcbd2, Pex3, Pi4k2b, Pign, Pjvk, Pla2g12a,
Plpp4, Pole3, Popdc1, Ppp4c, Prkag3, Prmt2, Ptchd3, Pttg1ip, Pwwp3a, Rab3il1, Rab8a, Rac3, Rai1, Rarres2, Rasip1, Rbbp6, Rbpms, Reps1, Rhbdd2, Rhod, Rpl3l, Rpn2, Rps15a, Rps24, Scamp4,
Scn3a, Scn3b, Serpinf1, Wbp4, Sfr1, Slc11a2, Slc13a3, Slc1a7, Slc22a12, Slc25a24, Slc25a34, Slc35e1, Slc38a4, Slc39a12, Slc39a2, Slc5a3, Slc5a8, Smpd2, Sntb1, Srebf1, Styxl2, Sult2b1, Sun3, Syap1, TAS2R41,
Tbc1d8b, Tbx22, Tcf7l1, Tdrd3, Tead1, Tespa1, Tex101, Them5, Tjp3, Tmc4, Tmco1, Tmem106c, Tmem239, Tmprss6, Tmub1, Tnip3, Tom1, Tomm20, Tor1b, Trim31, Trim56, Trim9, Troap, Tspan10, Tsr2,
Ttk, Tube1, Txlng, Tyr, Uba1, Ufc1, Umodl1, Unc119, Ung, Unk, Utf1, Vash2, Vwa3a, Vwa5a, Vwce, Wdr31, Wnt2b, Wnt7b, Yipf7, Zbtb49, Zcrb1, Zfhx4, Zfp560, Zfp692, Zic5
